Gene set: negative regulation of neuron apoptotic process (GO)
Species: Homo sapiens
Database: Enrichr library Enrichr Users Contributed Lists 2020
Set type: gene lists contributed by users
Resource: https://maayanlab.cloud/Enrichr

Genes (34):
- ANXA1 (annexin A1)
- BCL2L1 (BCL2 like 1)
- BCL2L10 (BCL2 like 10)
- BCL2L2 (BCL2 like 2)
- BIRC3 (baculoviral IAP repeat containing 3)
- BIRC8 (baculoviral IAP repeat containing 8)
- BNIP3L (BCL2 interacting protein 3 like)
- CASP2 (caspase 2)
- CASP3 (caspase 3)
- CCND2 (cyclin D2)
- CD38 (CD38 molecule)
- CD44 (CD44 molecule (IN blood group))
- CFLAR (CASP8 and FADD like apoptosis regulator)
- DNAJA1 (DnaJ heat shock protein family (Hsp40) member A1)
- DNAJC3 (DnaJ heat shock protein family (Hsp40) member C3)
- EGR3 (early growth response 3)
- ERBB3 (erb-b2 receptor tyrosine kinase 3)
- F2R (coagulation factor II thrombin receptor)
- FAS (Fas cell surface death receptor)
- HSPB1 (heat shock protein family B (small) member 1)
- IL6 (interleukin 6)
- KRT18 (keratin 18)
- LEF1 (lymphoid enhancer binding factor 1)
- MCL1 (MCL1 apoptosis regulator, BCL2 family member)
- MGMT (O-6-methylguanine-DNA methyltransferase)
- PPT1 (palmitoyl-protein thioesterase 1)
- PSEN1 (presenilin 1)
- PSEN2 (presenilin 2)
- PTK2 (protein tyrosine kinase 2)
- RELA (RELA proto-oncogene, NF-kB subunit)
- SOD1 (superoxide dismutase 1)
- SOD2 (superoxide dismutase 2)
- SQSTM1 (sequestosome 1)
- XIAP (X-linked inhibitor of apoptosis)
